placenta (part 2 of 2)
Mus musculus, Alliance of Genome Resources curated wild-type expression

Identifier: EMAPA:35689
Parent terms: part of female reproductive system
Child terms with annotated genes: decidua (429); spiral artery (5); placenta metrial gland (8)
Aspect: anatomical structure

Genes expressed here, continued:
- Fgf2: (TS28, RT-PCR) PMID:11573950; (TS28, northern) PMID:11573950; 1 more
- Ace: (TS28, RT-PCR)
- Noa1: (TS28, northern) PMID:16380119
- Adora2a: (TS28, RT-PCR)
- Sox8: (TS28, RT-PCR)
- Msr1: (TS28, RT-PCR)
- Slc8a1 (solute carrier family 8 (sodium/calcium exchanger), member 1): (TS28, RT-PCR) PMID:22407925; (TS28, immunohistochemistry) PMID:22407925; 1 more
- Ccdc92: (TS28, RNA in situ) PMID:20178780
- Itgb8: (TS28, RNA in situ) PMID:12050137
- Kras: (TS28, RT-PCR)
- Psg18: (TS28, RNA in situ) PMID:12482980
- Rian: (TS28, RT-PCR) PMID:19264764; (TS28, RNA in situ) PMID:19194500
- Dact1 (dishevelled-binding antagonist of beta-catenin 1): (TS28, northern) PMID:16881060
- Ccr4: (TS28, RT-PCR)
- Tspan32: (TS28, RT-PCR) PMID:15516932; (TS28, RT-PCR) PMID:10915772; 1 more
- Tacc3 (transforming, acidic coiled-coil containing protein 3): (TS28, northern) PMID:11025203; (TS28, RNA in situ) PMID:11025203
- Vegfa (vascular endothelial growth factor A): (TS28, RNA in situ) PMID:7647376; (TS28, RT-PCR) PMID:22919064; 9 more
- Mir127: (TS28, RT-PCR) PMID:26138477
- Mt1: (TS28, northern) PMID:8720110; (TS28, northern) PMID:2612380
- Dnajc3: (TS28, RT-PCR)
- Il2rg: (TS28, RT-PCR)
- Ccl27a (C-C motif chemokine ligand 27A): (TS28, northern) PMID:10559234
- Slc25a28: (TS28, northern) PMID:16511496
- Adam2: (TS28, RT-PCR)
- Blvra (biliverdin reductase A): (TS28, immunohistochemistry) PMID:15081633
- Muc1: (TS28, northern) PMID:1425334
- Amigo3: (TS28, RT-PCR) PMID:12629050
- Rps4x (ribosomal protein S4, X-linked): (TS28, RT-PCR)
- Peg3: (TS28, RT-PCR) PMID:20168089; (TS28, RT-PCR) PMID:29763474
- Vcam1: (TS28, RT-PCR) PMID:9916011
- Plet1: (TS28, northern) PMID:15203209
- Clec3b: (TS28, RT-PCR) PMID:9705231
- Bag1 (BCL2-associated athanogene 1): (TS28, RT-PCR)
- Prl7a1: (TS28, northern) PMID:9389541; (TS28, northern) PMID:9545574; 4 more
- Gata1: (TS28, immunohistochemistry) PMID:25995324
- Brca1: (TS28, RT-PCR)
- Zfp36: (TS28, northern) PMID:1699942; (TS28, northern) PMID:26952984; 1 more
- Stat3: (TS28, RT-PCR); (TS28, western) PMID:26764350
- Sod2: (TS28, RT-PCR) PMID:21710439; (TS28, western) PMID:21710439
- Ghrl: (TS28, RT-PCR) PMID:12746326
- Flot2: (TS28, RT-PCR)
- Hectd4: (TS28, RT-PCR) PMID:20168089
- H2-T10: (TS28, RT-PCR) PMID:18416856
- Cyp17a1: (TS28, RT-PCR) PMID:18583422; (TS28, RT-PCR) PMID:7479914
- Pcdhb8: (TS28, RT-PCR) PMID:19956686
- Jund: (TS28, RT-PCR)
- Htr5a: (TS28, RT-PCR)
- Stat6: (TS28, western) PMID:26764350
- Cd34 (CD34 antigen): (TS28, northern) PMID:7538181
- Ndn: (TS28, RT-PCR) PMID:20168089
- Sema6d: (TS28, northern) PMID:14715272
- Cdh1: (TS28, RT-PCR) PMID:19956686; (TS28, RT-PCR); 3 more
- Slc16a2: (TS28, RT-PCR) PMID:23696569
- Kpna1: (TS28, RT-PCR)
- Pde1c (phosphodiesterase 1C): (TS28, RT-PCR)
- Ccn5: (TS28, RT-PCR) PMID:18481203
- Oga: (TS28, knock-in reporter) PMID:22314054
- Gja1: (TS28, nuclease S1) PMID:2060697; (TS28, northern) PMID:8395450
- Ctnnb1: (TS28, RT-PCR)
- Htra1: (TS28, western) PMID:25446274
- Htr2a: (TS28, RT-PCR)
- Lnpep: (TS28, immunohistochemistry) PMID:33252660
- Itga2: (TS28, RT-PCR)
- Ctsl: (TS28, RNase protection) PMID:10600178; (TS28, RNA in situ) PMID:10633857; 4 more
- Casp3: (TS28, immunohistochemistry) PMID:24868594; (TS28, western) PMID:11922619
- Mas1: (TS28, RNase protection) PMID:11798184
- Cp: (TS28, RT-PCR)
- Fas: (TS28, RT-PCR); (TS28, western) PMID:11922619
- Aqp7: (TS28, RT-PCR) PMID:26847765
- Suv39h2: (TS28, northern) PMID:11094092
- Tmpo: (TS28, RT-PCR)
- Lrrc32: (TS28, northern) PMID:8840187; (TS28, RNA in situ) PMID:8840187
- Slc1a2: (TS28, RT-PCR)
- Prl3d3: (TS28, northern) PMID:18662396; (TS28, RNA in situ) PMID:18662396
- Cts8: (TS28, northern) PMID:11829493; (TS28, northern) PMID:10885754
- Bmp6: (TS28, northern) PMID:2734307
- Egln3: (TS28, RT-PCR) PMID:20926767
- Kap: (TS28, RT-PCR)
- Arg1: (TS28, RT-PCR)
- Rfesd: (TS28, immunohistochemistry) PMID:17049929
- S100a8: (TS28, RNA in situ) PMID:22016186
- Cdkn1a (cyclin dependent kinase inhibitor 1A): (TS28, RT-PCR) PMID:30718289
- Cnr2: (TS28, RT-PCR)
- Akr1c18 (aldo-keto reductase family 1, member C18): (TS28, RT-PCR) PMID:18667791
- Mirg (miRNA containing gene): (TS28, RT-PCR) PMID:16309881; (TS28, RT-PCR) PMID:19264764
- Bco2: (TS28, RT-PCR) PMID:21285397
- Pdia3: (TS28, RT-PCR)
- Kcnj12: (TS28, RT-PCR)
- Itga4 (integrin alpha 4): (TS28, RT-PCR) PMID:9916011; (TS28, RT-PCR)
- Magee2: (TS28, RT-PCR)
- Eps8: (TS28, RT-PCR) PMID:14565974
- Lepr: (TS28, RT-PCR)
- Xrcc1: (TS28, RT-PCR)
- Mageb1: (TS28, RT-PCR)
- Dusp1: (TS28, RT-PCR) PMID:20926767
- Ctsd: (TS28, RNA in situ) PMID:10633857; (TS28, western) PMID:10633857; 2 more
- Scarb1: (TS28, immunohistochemistry) PMID:9548583
- Agtr1a: (TS28, RT-PCR) PMID:8074205
- Cd8a: (TS28, RT-PCR)
- Pgk1: (TS28, RT-PCR) PMID:8156917
- Kdr: (TS28, RNA in situ) PMID:9806910; (TS28, RNA in situ) PMID:9401819; 5 more
- Sox21: (TS28, RNA in situ) PMID:26491013
- Adamts5: (TS28, RNA in situ) PMID:10464288
- Mir434: (TS28, RT-PCR) PMID:26138477
- Map4k2: (TS28, RT-PCR)
- Gas1 (growth arrest specific 1): (TS28, RT-PCR)
- Hspb1: (TS28, RT-PCR)
- Prl7a2: (TS28, northern) PMID:18662396; (TS28, northern) PMID:9389541; 2 more
- Epo (erythropoietin): (TS28, RT-PCR) PMID:11297512; (TS28, RT-PCR) PMID:24309470
- Ptk2: (TS28, RT-PCR)
- Zbtb26: (TS28, RT-PCR) PMID:36831280
- Pcdhga6: (TS28, RT-PCR) PMID:19956686
- Sdf4 (stromal cell derived factor 4): (TS28, RT-PCR)
- Hoxb5: (TS28, RT-PCR)
- Igh-V7183: (TS28, RT-PCR)
- Cav1: (TS28, RT-PCR) PMID:28067313
- Cpm: (TS28, RT-PCR) PMID:19200403; (TS28, northern) PMID:19200403
- Calb2: (TS28, RT-PCR)
- Hif1a: (TS28, RT-PCR) PMID:30718289; (TS28, RNase protection) PMID:9558407; 1 more
- Cited4: (TS28, western) PMID:12504852
- Dad1: (TS28, RT-PCR)
- Hspg2: (TS28, RT-PCR)
- Htt: (TS28, northern) PMID:8528205
- Hopx: (TS28, RNA in situ) PMID:17576768
- Acads: (TS28, northern) PMID:10754102
- Ctsm: (TS28, northern) PMID:11829493
- Cst6: (TS28, RT-PCR) PMID:12393798
- Gria2: (TS28, RT-PCR)
- Hadhb: (TS28, western) PMID:11390422
- Dio3os: (TS28, RT-PCR) PMID:16309881
- Tacr3: (TS28, RT-PCR)
- Lyn: (TS28, RT-PCR)
- Fgd1: (TS28, RT-PCR)
- Ezr: (TS28, RT-PCR)
- Crip1: (TS28, RT-PCR)
- Cdc25c: (TS28, northern) PMID:7601309
- Notch2: (TS28, RT-PCR)
- Esrp1: (TS28, RT-PCR) PMID:23233200
- Nme1: (TS28, northern) PMID:10452942; (TS28, knock-in reporter) PMID:12848338
- Mfge8: (TS28, RT-PCR) PMID:26206421
- Zfp444: (TS28, RT-PCR) PMID:26025256
- Cd47: (TS28, RT-PCR)
- Mybl2: (TS28, RNA in situ) PMID:8649849
- Htr2b: (TS28, RT-PCR)
- Prdx3 (peroxiredoxin 3): (TS28, RT-PCR)
- Peg10: (TS28, RT-PCR) PMID:18480470; (TS28, RT-PCR) PMID:20168089; 4 more
- Tbxa2r: (TS28, RT-PCR)
- Gnb1: (TS28, RT-PCR)
- Mapre1: (TS28, RT-PCR)
- Tec: (TS28, RNase protection) PMID:10343129; (TS28, RNA in situ) PMID:9419413
- Saa3: (TS28, western) PMID:36211368
- Prl3a1: (TS28, RNA in situ) PMID:18662396; (TS28, northern) PMID:18662396
- Hspa1a: (TS28, nuclease S1) PMID:3582732; (TS28, northern) PMID:3582732
- Pdgfra: (TS28, northern) PMID:7588258; (TS28, RNase protection) PMID:2155144
- Tssc4: (TS28, RT-PCR) PMID:21238448; (TS28, RT-PCR) PMID:15516932; 2 more
- Itgb5: (TS28, RT-PCR)
- Xlr3b: (TS28, RT-PCR) PMID:15908953
- Cd55: (TS28, RT-PCR)
- Aatf: (TS28, northern) PMID:11071758
- Idh2: (TS28, RT-PCR)
- Lama1: (TS28, northern) PMID:8359228; (TS28, RT-PCR) PMID:12843252
- Tubb2a: (TS28, RT-PCR)
- Cdk9: (TS28, western) PMID:9766517
- Nrip1: (TS28, northern) PMID:9774688
- Anxa5: (TS28, RT-PCR)
- Psg17: (TS28, RT-PCR) PMID:40617958; (TS28, RT-PCR) PMID:8618851
- Mageh1: (TS28, RT-PCR)
- Dnajc2: (TS28, RT-PCR)
- Il34: (TS28, RT-PCR) PMID:20504948
- Jak3: (TS28, RT-PCR)
- Gp5: (TS28, immunohistochemistry) PMID:25995324
- Esr1 (estrogen receptor 1 (alpha)): (TS28, RT-PCR)
- Gzme: (TS28, RT-PCR) PMID:19228596
- Itln1: (TS28, immunohistochemistry) PMID:15222482
- Pten: (TS28, immunohistochemistry) PMID:9990064; (TS28, western) PMID:26764350
- Prdm1 (PR domain containing 1, with ZNF domain): (TS28, western) PMID:22733990; (TS28, RT-PCR) PMID:30718289
- Tbp: (TS28, RT-PCR) PMID:19200403; (TS28, RT-PCR) PMID:8626013
- Cdx1: (TS28, RT-PCR)
- Ifngr1: (TS28, immunohistochemistry) PMID:8182339
- Alox15 (arachidonate 15-lipoxygenase): (TS28, western) PMID:36206855
- Prdx2: (TS28, RT-PCR)
- Amh: (TS28, RT-PCR) PMID:19359476
- Cdk14: (TS28, northern) PMID:9547506
- Fgl2: (TS28, immunohistochemistry) PMID:14742694
- Acadvl: (TS28, northern) PMID:10754102
- Vps35: (TS28, RT-PCR)
- Hoxc6: (TS28, RT-PCR)
- Grin2c: (TS28, RT-PCR)
- Prkch: (TS28, RT-PCR)
- Shc3: (TS28, RT-PCR)
- Cfl1: (TS28, RT-PCR) PMID:30718289
- Drd1: (TS28, RT-PCR)
- C3: (TS28, RT-PCR) PMID:8138038
- Esx1: (TS28, northern) PMID:9806555; (TS28, RT-PCR) PMID:28067313
- Gcsam: (TS28, RT-PCR)
- Lama3: (TS28, RT-PCR) PMID:30718289
- Timp1: (TS28, northern) PMID:10090151; (TS28, RT-PCR) PMID:11988080
- H2-Q5: (TS28, RT-PCR) PMID:18416856
- Crb3: (TS28, RT-PCR) PMID:30718289
- Flvcr1: (TS28, RNA in situ) PMID:18258918
- Apc: (TS28, RT-PCR)
- Pepd: (TS28, RT-PCR)
- Slc22a6: (TS28, RT-PCR)
- Casp2: (TS28, RT-PCR)
- Gzmg (granzyme G): (TS28, RT-PCR) PMID:19228596
- Pgf: (TS28, northern) PMID:8903720; (TS28, northern) PMID:9401819; 2 more
- Acp2: (TS28, RNA in situ) PMID:1506664
- Gjb2: (TS28, nuclease S1) PMID:2060697
- Ptgdr: (TS28, RT-PCR)
- Vldlr: (TS28, northern) PMID:8013374; (TS28, northern) PMID:7544347
- Nos2: (TS28, RT-PCR); (TS28, RT-PCR) PMID:10333363; 2 more
- Psmc1: (TS28, RT-PCR)
- Ifnar1: (TS28, northern) PMID:12584606
- C2: (TS28, RT-PCR) PMID:8138038
- Mfn1: (TS28, western) PMID:12527753
- Cd53 (CD53 antigen): (TS28, RT-PCR)
- Wnt3: (TS28, RT-PCR)
- H2-M2: (TS28, RT-PCR) PMID:18416856
- Osr2: (TS28, RT-PCR) PMID:23872338
- Lhb: (TS28, RT-PCR)
- Ghrh: (TS28, RT-PCR)
- Rhox6: (TS28, northern) PMID:9511757; (TS28, northern) PMID:10590477; 1 more
- Ppp1r9a: (TS28, northern) PMID:12840045; (TS28, RT-PCR) PMID:12840045; 2 more
- Notch4: (TS28, RT-PCR)
- H2-Q1: (TS28, RT-PCR) PMID:18416856
- Clpp: (TS28, northern) PMID:10754102
- Slc39a8: (TS28, western) PMID:21658371; (TS28, RT-PCR) PMID:22563477; 1 more
- Slitrk6: (TS28, northern) PMID:14550773
- Hif3a: (TS28, RT-PCR) PMID:30718289
- Lipg: (TS28, RT-PCR) PMID:15576837; (TS28, northern) PMID:10318835; 1 more
- Ipp: (TS28, northern) PMID:1905535
- Magea2: (TS28, RT-PCR)
- Olr1: (TS28, RT-PCR) PMID:18474940
- Ptk7: (TS28, northern) PMID:15019986
- Aqp3: (TS28, western) PMID:32542408; (TS28, western) PMID:29626438; 3 more
- Pask (PAS domain containing serine/threonine kinase): (TS28, northern) PMID:11688972
- Pla2g2c: (TS28, RT-PCR)
- Phlda2: (TS28, western) PMID:10594239; (TS28, northern) PMID:10594239; 6 more
- Safb (scaffold attachment factor B): (TS28, RT-PCR) PMID:15798188
- Nek3: (TS28, northern) PMID:10393247
- Poglut2: (TS28, RT-PCR) PMID:11167020
- Slc26a2 (solute carrier family 26 (sulfate transporter), member 2): (TS28, RT-PCR)
- Ptbp2: (TS28, western) PMID:27791185
- H2-T23: (TS28, RT-PCR) PMID:18416856
- Lta: (TS28, RT-PCR) PMID:8138038
- Ptpn11: (TS28, RT-PCR); (TS28, RNA in situ) PMID:8096088
- Pkhd1: (TS28, northern) PMID:12191969
- Fadd (Fas associated via death domain): (TS28, RT-PCR)
- Hoxa13: (TS28, RT-PCR)
- Ednrb: (TS28, RT-PCR) PMID:28067313
- Vezf1: (TS28, northern) PMID:9986727
- Dusp8 (dual specificity phosphatase 8): (TS28, RT-PCR) PMID:12589428
- Zfp37: (TS28, northern) PMID:1614869
- Meg3: (TS28, RT-PCR) PMID:19264764; (TS28, RT-PCR) PMID:10950864; 2 more
- Gria1: (TS28, RT-PCR)
- Meis2: (TS28, RNA in situ) PMID:10727869
- Pitx2 (paired-like homeodomain transcription factor 2): (TS28, RNA in situ) PMID:10603343
- Dact3: (TS28, northern) PMID:16881060
- Slk: (TS28, immunohistochemistry) PMID:24868594
- Impact: (TS28, RT-PCR) PMID:20168089
- Prkcz: (TS28, RNA in situ) PMID:16931174; (TS28, RT-PCR)
- Glis3: (TS28, northern) PMID:14500813
- Lifr: (TS28, RNase protection) PMID:9396734; (TS28, RT-PCR) PMID:19228596; 4 more
- Slc7a5: (TS28, RT-PCR) PMID:23696569
- Fbxw8: (TS28, western) PMID:17998335
- Prkcq: (TS28, RT-PCR)
- Osbpl3 (oxysterol binding protein-like 3): (TS28, RT-PCR) PMID:23233200
- H2-T27 (histocompatibility 2, T region locus 27): (TS28, RT-PCR) PMID:18416856
- F3: (TS28, northern) PMID:15685171; (TS28, western) PMID:15685171
- Prkar1b: (TS28, RT-PCR)
- Tex19.1: (TS28, RT-PCR) PMID:22447323; (TS28, RT-PCR) PMID:18096721
- Paox: (TS28, RT-PCR) PMID:18583422
- Slc38a4 (solute carrier family 38, member 4): (TS28, RT-PCR) PMID:20168089; (TS28, RT-PCR) PMID:11820791; 2 more
- Rps6kb1: (TS28, western) PMID:12783884
- H2-Q7: (TS28, RT-PCR) PMID:18416856
- Synb: (TS28, RT-PCR) PMID:30718289; (TS28, RT-PCR) PMID:31360740
- Elavl1: (TS28, western) PMID:11103939
- Ceacam11: (TS28, northern) PMID:10985962; (TS28, RNA in situ) PMID:10985962
- Azin1: (TS28, RT-PCR) PMID:18583422
- Cidec: (TS28, RT-PCR)
- Gjb5: (TS28, northern) PMID:17961533; (TS28, western) PMID:17961533
- Prl3c1: (TS28, northern) PMID:18662396; (TS28, RNA in situ) PMID:18662396
- Pla2g5: (TS28, RT-PCR) PMID:39738558
- Gcat: (TS28, western) PMID:29323231
- Hdac10: (TS28, northern) PMID:11677242
- Tgfb3: (TS28, northern) PMID:2375595; (TS28, northern) PMID:2206556
- Gdnf: (TS28, RT-PCR)
- Pmf1: (TS28, RT-PCR) PMID:18583422
- Nefh: (TS28, RT-PCR)
- Dlc1: (TS28, RNA in situ) PMID:15710412; (TS28, western) PMID:20199662; 2 more
- Igfbp7 (insulin-like growth factor binding protein 7): (TS28, RT-PCR)
- Ei24: (TS28, RT-PCR)
- Krt18: (TS28, immunohistochemistry) PMID:28708243
- Hmox2: (TS28, northern) PMID:15081633
- Lif: (TS28, RNase protection) PMID:7689430; (TS28, western) PMID:34350170; 1 more
- Vcl: (TS28, RT-PCR)
- Limk1: (TS28, RT-PCR) PMID:16287860; (TS28, RT-PCR)
- Slc34a3: (TS28, RT-PCR) PMID:19233126
- Ryk (receptor-like tyrosine kinase): (TS28, northern) PMID:1334548; (TS28, RT-PCR)
- Xlr4c: (TS28, RT-PCR) PMID:15908953
- Gla: (TS28, RT-PCR)
- Gsx1: (TS28, RT-PCR)
- Pdx1: (TS28, RT-PCR)
- Pdgfb: (TS28, western) PMID:7588258; (TS28, RT-PCR) PMID:30718289; 3 more
- Saa1: (TS28, western) PMID:36211368
- Serpinb2: (TS28, RT-PCR) PMID:8902998
- Ltbp3: (TS28, RNA in situ) PMID:7730318
- Hnrnpd: (TS28, western) PMID:11103939
- Hba-x: (TS28, RT-PCR) PMID:18583422
- Itgb3: (TS28, RT-PCR) PMID:9916011
- Wnt5a: (TS28, RT-PCR)
- Ptgs2: (TS28, western) PMID:36206855
- Rock1: (TS28, northern) PMID:8772201
- Ptprm: (TS28, northern) PMID:9510027
- Mirc5: (TS28, knock-in reporter) PMID:28935707
- Igkc (immunoglobulin kappa constant): (TS28, RT-PCR)
- Yes1: (TS28, northern) PMID:8570184
- Trf: (TS28, northern) PMID:8248032
- Ccl9 (C-C motif chemokine ligand 9): (TS28, RT-PCR)
- Klf3: (TS28, RT-PCR)
- Itih5: (TS28, RT-PCR) PMID:23539898
- Col6a4: (TS28, RT-PCR) PMID:21057832
- Edn1: (TS28, RT-PCR)
- Dio3: (TS28, northern) PMID:9886816; (TS28, RT-PCR) PMID:20168089; 1 more
- Bax: (TS28, RT-PCR)
- Jak2: (TS28, RT-PCR)
- Mmp7: (TS28, RT-PCR)
- Gpr65: (TS28, RT-PCR)
- Gzmb: (TS28, RT-PCR) PMID:19228596
- Baiap2 (brain-specific angiogenesis inhibitor 1-associated protein 2): (TS28, RT-PCR) PMID:28067313
- Ccnb2: (TS28, northern) PMID:8375336
- Smox (spermine oxidase): (TS28, RT-PCR) PMID:18583422
- Adam23: (TS28, RT-PCR) PMID:24589776
- Dstyk: (TS28, northern) PMID:17123648
- Cox4i1: (TS28, RT-PCR)
- Stmn1 (stathmin 1): (TS28, northern) PMID:1438949
- Kcnj5: (TS28, RT-PCR)
- Adcy4: (TS28, RT-PCR)
- Eps8l3: (TS28, RT-PCR) PMID:14565974
- Chgb: (TS28, RT-PCR)
- Cd247: (TS28, RT-PCR)
- Ctsr: (TS28, northern) PMID:11829493
- Fnta: (TS28, RT-PCR)
- Ms4a1: (TS28, RT-PCR)
- Notch1: (TS28, RT-PCR)
- Slc7a8: (TS28, RT-PCR) PMID:23696569
- Itga2b: (TS28, immunohistochemistry) PMID:25995324
- Igf2: (TS28, RNA in situ) PMID:23085235; (TS28, RT-PCR); 13 more
- Cdc42 (cell division cycle 42): (TS28, RT-PCR)
- Casd1: (TS28, RT-PCR) PMID:12840045
- Laptm5: (TS28, RT-PCR)
- Capn6: (TS28, RNA in situ) PMID:10559499
- Nfkb1: (TS28, RT-PCR) PMID:8138038
- Slc22a2: (TS28, RT-PCR) PMID:11641723; (TS28, RT-PCR) PMID:23085235
- Bmp8a: (TS28, RT-PCR)
- Ifng: (TS28, RT-PCR) PMID:8138038
- Vil1: (TS28, RT-PCR)
- Trac (T cell receptor alpha constant): (TS28, RT-PCR)
- Plcb1: (TS28, RT-PCR)
- Sqle: (TS28, RT-PCR)
- S100a6: (TS28, RT-PCR) PMID:9716552
- Lrat: (TS28, RT-PCR) PMID:18093970
- Slc16a3: (TS28, RT-PCR) PMID:30718289
- Htr7: (TS28, RT-PCR)
- Lpl: (TS28, northern) PMID:7544347; (TS28, northern) PMID:7595098
- Smad2: (TS28, RT-PCR) PMID:30718289
- Sms: (TS28, RT-PCR) PMID:18583422
- Abi1: (TS28, RT-PCR)
- Crh: (TS28, western) PMID:34350170
- Rcc1: (TS28, RT-PCR) PMID:8842733
- Slc38a2: (TS28, RT-PCR) PMID:31570606; (TS28, RT-PCR) PMID:18845627
- Tfeb: (TS28, RNA in situ) PMID:9806910; (TS28, RT-PCR) PMID:19228596
- Cd9: (TS28, RT-PCR) PMID:30718289
- Mns1: (TS28, RT-PCR)
- Folr2: (TS28, RNase protection) PMID:9973545; (TS28, western) PMID:27122634
- Tnfrsf23: (TS28, RNA in situ) PMID:12102730; (TS28, northern) PMID:12102730; 2 more
- Gclc (glutamate-cysteine ligase, catalytic subunit): (TS28, western) PMID:15336720; (TS28, RNA in situ) PMID:15336720; 2 more
- Dnajb6: (TS28, northern) PMID:10021343
- Man1c1: (TS28, northern) PMID:17121831
- Klf14: (TS28, RT-PCR) PMID:23085235
- Ptger3: (TS28, RT-PCR)
- Tnfrsf1b: (TS28, RNA in situ) PMID:21153132; (TS28, northern) PMID:21153132; 2 more
- Pcdh12: (TS28, RNA in situ) PMID:18662396
- Dll4: (TS28, knock-in reporter) PMID:15923152
- Mir433 (microRNA 433): (TS28, RT-PCR) PMID:26138477
- Ttpa: (TS28, RNase protection) PMID:10553000; (TS28, RT-PCR) PMID:10553000
- Ctsb: (TS28, western) PMID:10633857; (TS28, RNase protection) PMID:10600178; 3 more
- Nucb2: (TS28, immunohistochemistry) PMID:28855042
- Lep: (TS28, RT-PCR)
- Dkc1: (TS28, RNA in situ) PMID:10903840
- Jpt1: (TS28, northern) PMID:9271675
- Irf9: (TS28, RT-PCR)
- Cry2: (TS28, RT-PCR) PMID:20168089; (TS28, RT-PCR) PMID:20450826
- Pappa (pregnancy-associated plasma protein A): (TS28, RT-PCR) PMID:21586553
- Plcg1: (TS28, RT-PCR)
- Sele: (TS28, RT-PCR)
- Prl2c5 (prolactin family 2, subfamily c, member 5): (TS28, RNA in situ) PMID:18662396; (TS28, northern) PMID:18662396
- Maged1: (TS28, RT-PCR)
- Gabpb1: (TS28, RT-PCR) PMID:15656975; (TS28, northern) PMID:15656975
- Cr1l: (TS28, RT-PCR) PMID:8138038; (TS28, RT-PCR)
- Rgs3: (TS28, northern) PMID:12036301
- Cd79b: (TS28, RT-PCR)
- Hic1: (TS28, knock-in reporter) PMID:21309068; (TS28, RT-PCR) PMID:21309068; 1 more
- Ctf1: (TS28, immunohistochemistry) PMID:8625793
- Nnat: (TS28, RT-PCR) PMID:20168089
- Flt3l: (TS28, RT-PCR) PMID:20980401
- Cdc25b: (TS28, RT-PCR) PMID:12471023
- Nme2: (TS28, northern) PMID:10452942
- Bcar1: (TS28, RT-PCR)
- Nap1l4: (TS28, RT-PCR) PMID:15516932; (TS28, RT-PCR) PMID:9618174; 1 more
- Dgat2: (TS28, RT-PCR) PMID:14668353
- Tgfb1: (TS28, RNA in situ) PMID:9724050; (TS28, RT-PCR) PMID:30718289; 3 more
- Ampd3: (TS28, RT-PCR) PMID:29763474
- Crhr2: (TS28, RT-PCR) PMID:15514029
- Rpl7: (TS28, northern) PMID:7789316
- Etv6 (ets variant 6): (TS28, RT-PCR) PMID:14507780
- P2ry1: (TS28, RT-PCR)
- Socs3: (TS28, RT-PCR) PMID:19228596
- Ywhaq: (TS28, RT-PCR)
- Psap (prosaposin): (TS28, RNA in situ) PMID:7992842; (TS28, RT-PCR)
- Slc2a3: (TS28, RNA in situ) PMID:25892112; (TS28, RT-PCR); 4 more
- Glrp1: (TS28, RT-PCR)
- H2-DMa: (TS28, RT-PCR)
- Sephs2: (TS28, northern) PMID:8986768
- Isx: (TS28, RT-PCR) PMID:39645027
- Tff3: (TS28, RT-PCR)
- Cebpb: (TS28, RT-PCR) PMID:19228596; (TS28, immunohistochemistry) PMID:31067460
- Klf5: (TS28, northern) PMID:9973612
- Sigmar1: (TS28, northern) PMID:14622179
- Eif2b1: (TS28, RNA in situ) PMID:20178780
- Arnt: (TS28, immunohistochemistry) PMID:9398442; (TS28, RT-PCR) PMID:30718289
- Mcm7: (TS28, RT-PCR)
- Adm: (TS28, RT-PCR) PMID:30718289; (TS28, RT-PCR) PMID:20926767; 4 more
- Rhox9: (TS28, RNase protection) PMID:10864470
- Polr2a: (TS28, RNA in situ) PMID:37325564
- Glis1: (TS28, RT-PCR) PMID:21654807; (TS28, northern) PMID:12042312
- Ctsq: (TS28, northern) PMID:11829493; (TS28, RNA in situ) PMID:29108636; 1 more
- Dicer1: (TS28, RT-PCR) PMID:11889553
- Cr2: (TS28, RT-PCR) PMID:8138038
- Taf8: (TS28, northern) PMID:11076765
- Timp2: (TS28, RT-PCR) PMID:11988080; (TS28, northern) PMID:10090151; 1 more
- Prap1: (TS28, RT-PCR)
- Hgf: (TS28, RT-PCR)
- Cybb: (TS28, RT-PCR)
- Ube2h: (TS28, RT-PCR)
- Rtn3: (TS28, western) PMID:11990451
- Abcb1a: (TS28, RT-PCR)
- Mir136: (TS28, RT-PCR) PMID:26138477
- Cts6: (TS28, northern) PMID:10903127; (TS28, northern) PMID:11829493
- Ptpn4: (TS28, RT-PCR) PMID:19107198
- Acta2: (TS28, RT-PCR) PMID:30718289; (TS28, immunohistochemistry) PMID:10419690; 2 more
- Fgfr1: (TS28, RT-PCR)
- Prl8a6: (TS28, RNA in situ) PMID:9832456; (TS28, RNA in situ) PMID:18662396; 3 more
- Slc28a2: (TS28, RT-PCR) PMID:12671064
- Siglec15: (TS28, RT-PCR) PMID:30833750
- Star: (TS28, RT-PCR) PMID:18583422
- Smarca4: (TS28, immunohistochemistry) PMID:27185875
- Rtkn: (TS28, RT-PCR)
- Mtcp1: (TS28, RT-PCR)
- Pon2: (TS28, RT-PCR) PMID:18480470; (TS28, RT-PCR) PMID:12840045; 2 more
- Sstr3: (TS28, RT-PCR)
- Hoxd9: (TS28, RT-PCR)
- Gck: (TS28, RT-PCR)
- Ube2l3: (TS28, northern) PMID:8901595
- Klk1b4: (TS28, RT-PCR)
- Bub1: (TS28, RT-PCR) PMID:8842733
- Camk4: (TS28, RT-PCR)
- Pparg: (TS28, RT-PCR) PMID:23840343; (TS28, RT-PCR) PMID:18845627
- Pcdhb6: (TS28, RT-PCR) PMID:19956686
- Ilk: (TS28, RT-PCR)
- Pkib: (TS28, RT-PCR)
- Hoxc9: (TS28, RT-PCR)
- Trim50: (TS28, RT-PCR) PMID:26025256
- Lmo1: (TS28, northern) PMID:2052354
- Lmnb1: (TS28, western) PMID:35476669; (TS28, RT-PCR)
- Gcm1: (TS28, RT-PCR) PMID:30718289; (TS28, RT-PCR) PMID:9770492; 3 more
- Chrdl2: (TS28, RNA in situ) PMID:14660436
- Rhox5: (TS28, northern) PMID:2210045
- Prl8a1: (TS28, RNA in situ) PMID:18662396; (TS28, northern) PMID:18662396; 1 more
- Amd1: (TS28, RT-PCR) PMID:18583422
- Utrn: (TS28, RT-PCR)
- Sbf2: (TS28, northern) PMID:16750429
- Mme: (TS28, RT-PCR)
- Ceacam9: (TS28, RNA in situ) PMID:12482980
- H2-T11-ps: (TS28, RT-PCR) PMID:18416856
- Igf1r: (TS28, RT-PCR)
- Tek: (TS28, RNA in situ) PMID:7647376
- Kcnj6: (TS28, RT-PCR)
- Trpm5: (TS28, RT-PCR) PMID:10915772
- Tmed2: (TS28, RNA in situ) PMID:20178780; (TS28, RT-PCR) PMID:20178780
- Calb1: (TS28, RT-PCR) PMID:22407925; (TS28, RT-PCR)
- Nt5e: (TS28, RT-PCR)
- Gpr19: (TS28, RT-PCR)
- Rela: (TS28, northern) PMID:10077625
- Trpv1: (TS28, RT-PCR) PMID:20837524
- Gkn2: (TS28, RT-PCR) PMID:25290738
- Dcn: (TS28, RT-PCR) PMID:11820791; (TS28, RT-PCR) PMID:19228596; 1 more
- Hand1: (TS28, RNase protection) PMID:7649392; (TS28, RNA in situ) PMID:21302256; 5 more
- Wnt5b: (TS28, RT-PCR)
- Hoxd3: (TS28, RT-PCR)
- Myl6: (TS28, RT-PCR)
- Gsdme: (TS28, RT-PCR)
- Liph: (TS28, northern) PMID:12213196
- Procr: (TS28, immunohistochemistry) PMID:12195698
- H2-T7: (TS28, RT-PCR) PMID:18416856
- Slc3a2: (TS28, northern) PMID:21711689
- Prl7c1: (TS28, RNA in situ) PMID:18662396; (TS28, northern) PMID:18662396
- Lgr5: (TS28, RNA in situ) PMID:9920770
- Ager: (TS28, RT-PCR)
- Aqp1: (TS28, western) PMID:32542408; (TS28, western) PMID:26847765; 4 more
- H2-Q4: (TS28, RT-PCR) PMID:18416856
- Gab1: (TS28, RT-PCR) PMID:30718289
- Ret: (TS28, RT-PCR)
- Pbx3: (TS28, RT-PCR) PMID:11335119
- Rbm47 (RNA binding motif protein 47): (TS28, RNA in situ) PMID:16033648
- Dbp: (TS28, RT-PCR) PMID:20450826
- Atp6v0a2: (TS28, western) PMID:7619235
- Ube2q1: (TS28, RT-PCR) PMID:23108111
- Cyb561: (TS28, northern) PMID:9778036
- Smad3: (TS28, RT-PCR) PMID:30718289
- Hoxc10: (TS28, RT-PCR)
- Rara (retinoic acid receptor, alpha): (TS28, RT-PCR); (TS28, RT-PCR) PMID:17652913; 1 more
- Peg12: (TS28, RT-PCR) PMID:11779183
- Cdk5: (TS28, RT-PCR)
- Hk2: (TS28, RT-PCR) PMID:20926767
- Cltc: (TS28, RT-PCR) PMID:14648851
- Plac1: (TS28, northern) PMID:10885754
- Bcl6: (TS28, RT-PCR); (TS28, RT-PCR) PMID:30718289
- Gclm: (TS28, RNA in situ) PMID:15336720; (TS28, RT-PCR) PMID:15336720
- Mbnl2: (TS28, northern) PMID:12915312
- Timp3: (TS28, northern) PMID:10090151; (TS28, northern) PMID:9285822; 1 more
- Adk: (TS28, RT-PCR)
- Irgm1: (TS28, RT-PCR)
- Ddah2: (TS28, immunohistochemistry) PMID:19757398
- Nos1: (TS28, RT-PCR)
- Map2k1: (TS28, RNA in situ) PMID:10209122; (TS28, RT-PCR) PMID:22919064
- Gpx5: (TS28, northern) PMID:18577359
- Aqp8: (TS28, western) PMID:32542408; (TS28, western) PMID:29626438; 5 more
- Stat5a: (TS28, western) PMID:26764350; (TS28, RT-PCR)
- Fbxw7as1: (TS28, immunohistochemistry) PMID:16293765
- F7: (TS28, RT-PCR)
- Ccne1: (TS28, RT-PCR) PMID:30718289
- Tubb4a: (TS28, RT-PCR)
- H2-M3: (TS28, RT-PCR) PMID:18416856
- Mdfi: (TS28, RT-PCR) PMID:19228596
- Rras: (TS28, RT-PCR)
- Id2: (TS28, RT-PCR) PMID:16287860
- Bmal1: (TS28, RT-PCR) PMID:35149920; (TS28, RT-PCR) PMID:20450826
- Hoxc8: (TS28, RT-PCR)
- Prl2c2: (TS28, northern) PMID:9808778; (TS28, northern) PMID:18662396; 4 more
- Dlx3: (TS28, RT-PCR) PMID:30718289; (TS28, RT-PCR) PMID:21238448
- Cnr1: (TS28, RT-PCR)
- Col5a3: (TS28, RT-PCR) PMID:15908193
- Grid1: (TS28, RT-PCR)
- Rgs14: (TS28, immunohistochemistry) PMID:16145674
- C4b: (TS28, RT-PCR) PMID:8138038
- H2-DMb1: (TS28, RT-PCR)
- Nr3c2 (nuclear receptor subfamily 3, group C, member 2): (TS28, RT-PCR) PMID:22919064
- Acadm: (TS28, northern) PMID:10754102
- Mir431: (TS28, RT-PCR) PMID:26138477
- Ptn: (TS28, northern) PMID:8537330; (TS28, RT-PCR)
- Mgll: (TS28, RT-PCR) PMID:20837524
- Slc52a3 (solute carrier protein family 52, member 3): (TS28, knock-in reporter) PMID:26976849; (TS28, western) PMID:26976849
- Tet1: (TS28, RT-PCR) PMID:29108636
- Sox6: (TS28, RT-PCR)
- Lrp4: (TS28, western) PMID:26847765; (TS28, RT-PCR) PMID:30352686
- Tnfrsf8: (TS28, RT-PCR)
- F8 (coagulation factor VIII): (TS28, RT-PCR)
- Mitf: (TS28, RT-PCR)
- Vegfb: (TS28, RT-PCR); (TS28, RNA in situ) PMID:10340753
- Lrp1: (TS28, northern) PMID:7595098; (TS28, northern) PMID:7544347
- Pcdh1: (TS28, RNA in situ) PMID:18729229
- Cd24a: (TS28, RT-PCR) PMID:19228596
- Selenoh: (TS28, northern) PMID:17337453
- Maged2: (TS28, RT-PCR)
- Fstl1: (TS28, RT-PCR) PMID:20861081
- Relb: (TS28, northern) PMID:10077625
- Zfp354a: (TS28, RT-PCR)
- Tet3: (TS28, RT-PCR) PMID:29108636
- Gab2: (TS28, RT-PCR) PMID:30718289
- Cdo1: (TS28, RT-PCR) PMID:26119969
- Sftpa1: (TS28, RT-PCR) PMID:26847765
- Araf: (TS28, northern) PMID:1690378
- Eps8l2: (TS28, RT-PCR) PMID:14565974
- Eno2: (TS28, RT-PCR)
- Gpx3: (TS28, western) PMID:21948268; (TS28, RT-PCR) PMID:21948268
- Flt1 (FMS-like tyrosine kinase 1): (TS28, RT-PCR) PMID:16287860; (TS28, RT-PCR) PMID:28067313; 1 more
- Gata3: (TS28, northern) PMID:7720565; (TS28, RNA in situ) PMID:7720565
- En1: (TS28, RT-PCR)
- Sgce: (TS28, RT-PCR) PMID:18480470; (TS28, RT-PCR) PMID:23085235
- Txnl1 (thioredoxin-like 1): (TS28, RNA in situ) PMID:16438969
- Fetub: (TS28, RT-PCR) PMID:30189195; (TS28, western) PMID:30189195
- Bmp2: (TS28, northern) PMID:2226202
- Ocln: (TS28, RT-PCR)
- Dip2a (disco interacting protein 2 homolog A): (TS28, RT-PCR) PMID:20861081
- Ccng1: (TS28, RT-PCR)
- Ldlr (low density lipoprotein receptor): (TS28, northern) PMID:7544347; (TS28, northern) PMID:7595098
- Gcm2: (TS28, RT-PCR) PMID:9770492
- Raet1a: (TS28, northern) PMID:8882725
- Tnfrsf11b: (TS28, northern) PMID:9108485; (TS28, RT-PCR) PMID:19228596
- Ets1 (Ets proto-oncogene 1, transcription factor): (TS28, RNA in situ) PMID:8179996
- Gpr83: (TS28, RT-PCR)
- Faf1: (TS28, RT-PCR)
- Csf3: (TS28, RT-PCR) PMID:8138038
- Gnao1: (TS28, western) PMID:10480904
- Prkacb: (TS28, RT-PCR)
- Kcnh1: (TS28, RT-PCR)
- Bco1: (TS28, western) PMID:21285397; (TS28, RT-PCR) PMID:21285397
- Bcs1l: (TS28, immunohistochemistry) PMID:17049929
- H2-T24: (TS28, RT-PCR) PMID:18416856
- Vbp1: (TS28, RNA in situ) PMID:9931330; (TS28, northern) PMID:9931330
- Rhobtb1: (TS28, northern) PMID:12426103
- Th: (TS28, RT-PCR) PMID:21576366
- Ifnar2: (TS28, northern) PMID:11154225
- Mageb3: (TS28, RT-PCR)
- Fzd2 (frizzled class receptor 2): (TS28, RT-PCR) PMID:19228596
- Uchl3 (ubiquitin carboxyl-terminal esterase L3 (ubiquitin thiolesterase)): (TS28, northern) PMID:10713173
- Cdhr5: (TS28, RT-PCR) PMID:12589428
- Maf: (TS28, immunohistochemistry) PMID:21628412; (TS28, RT-PCR) PMID:21628412
- mt-Nd3: (TS28, RT-PCR)
- Hymai: (TS28, RNA in situ) PMID:11448939
- Syde1: (TS28, RT-PCR) PMID:27917469
- Cul7: (TS28, western) PMID:17998335; (TS28, RT-PCR) PMID:19228596
- Itgb2: (TS28, RT-PCR)
- Clip3 (CAP-GLY domain containing linker protein 3): (TS28, western) PMID:23482493
- Hars1: (TS28, RT-PCR)
- Erbb2: (TS28, RT-PCR)
- Epha1: (TS28, northern) PMID:8552593
- Prkcg: (TS28, RT-PCR)
- Prkaca: (TS28, RT-PCR)
- Prl8a8: (TS28, northern) PMID:18662396; (TS28, RNA in situ) PMID:18662396; 1 more
- Ptpru: (TS28, northern) PMID:9510027
- Ephb4: (TS28, northern) PMID:7478528; (TS28, RT-PCR)
- Gdf15: (TS28, RT-PCR) PMID:10524241
- St8sia1: (TS28, RT-PCR)
- Trim25: (TS28, western) PMID:7592654
- Ywhaz: (TS28, RT-PCR)
- Mea1: (TS28, RT-PCR)
- Slc30a1 (solute carrier family 30 (zinc transporter), member 1): (TS28, northern) PMID:10952993

Further genes annotated to more specific terms (220):
Abcg2 Actb Acvr2a Acvr2b Adam12 Adam8 Adgra1 Adgre1 Ahnak Aldh1a1 Aldh3a1 Aldh3a2 Alg3 Arpc1a Atp1a1 Atp1b1 Bap1 Bcl2l14 Bcl3 Bex4 Bltp2 Bmp4 Bmp7 Bmpr1a Bmpr2
Bsg Ccn1 Ccn2 Ccnd3 Cd2ap Cd36 Cd3e Cdon Chp1 Clu Cnn1 Col6a1 Col6a2 Col6a3 Corin Cpd Cpe Crim1 Crip2 Cryab Cst3 Cst7 Cyp51 Ddr1 Des
Dkk1 Dkk2 Dnmt1 Ebi3 Efnb1 Elk3 Ell Emilin2 Emp2 Eomes Epor Erv3 Fabp4 Fabp5 Fabp7 Fau Fbxl12 Fgf4 Fosl1 Fst Gata6 Gcn1 Ggt1 Gna12 Gna13
Got2 Gpx4 Gtf2ird1 Gzma H1f0 Hand2 Hmgb1 Hnf1a Hnf1b Hoxa1 Hsd17b7 Hsp90aa1 Htra3 Htra4 Id3 Ifi202b Igfbp1 Igfbp4 Il11ra2 Il18 Il23a Il27 Il27ra Il6st Inhba
Inhbb Insr Isg15 Kctd5 Klf4 Klk1 Klk1b21 Klk1b5 Klk1b9 Klk8 Klrg1 Kremen1 Krt7 Krt8 Lama2 Lama4 Lama5 Lamb2 Lamc2 Lcp1 Lgals3 Lmna Lox Lrp2 Lrrk2
Ltb Ly6a Ly96 Mapk14 Mbtps1 Mfap2 Mgat1 Mir465 Mir465d Mmp15 Mmrn2 Mt3 Mt4 Musk Mxd1 Mxd3 Mxd4 Mxi1 Nf2 Nfkb2 Nid2 Nsdhl Odc1 Oprk1 Ostf1
Pam16 Pcp4 Pcsk1 Pcsk5 Pcsk6 Pdgfrl Pgr Pkd2 Plac9 Plaur Pls1 Pls3 Plvap Postn Prf1 Prnp Prrx1 Prrx2 Prss28 Ptges Ptgs1 Pth1r Ptpra Ric8a Rprd2
S100a4 S100a9 Sart3 Serpine2 Sfrp5 Sgk1 Sgpl1 Slc13a4 Slc27a1 Slc27a4 Slc30a9 Smad4 Sos2 Srf Srgn Stc1 Stt3b Sulf1 Tcf15 Tcp1 Tead1 Tead2 Tead3 Tead4 Tfdp1
Tgds Tgfbi Tgfbr2 Tgfbr3 Tipin Tle5 Tnfrsf12a Traf7 Trim24 Tsc22d1 Tspyl2 Uchl1 Urm1 Usb1 Vegfd Vip Wdr83 Yy1 Zfr Zmym2
